Organism: Bos taurus
Source: Gene Ontology annotations
Aspect: biological process
Evidence codes: IBA biological aspect of ancestor; IEA electronic annotation

Genes annotated directly (3):
- FCER1G (Fc epsilon receptor Ig): involved in, IBA; IEA
- FER (FER tyrosine kinase): involved in, IBA; IEA
- FCGR3A (Fc fragment of IgG, low affinity IIIa, receptor (CD16a)): involved in, IEA

Further genes annotated to more specific terms (1):
NR4A3

GO term: Fc-epsilon receptor signaling pathway
The series of molecular signals initiated by the binding of the Fc portion of immunoglobulin E (IgE) to an Fc-epsilon receptor on the surface of a target cell, and ending with the regulation of a downstream cellular process, e.g. transcription. The Fc portion of an immunoglobulin is its C-terminal constant region.
Identifier: GO:0038095
Synonyms: Fc-epsilon receptor signalling pathway
Parent terms: is a Fc receptor signaling pathway
Child terms with annotated genes: positive regulation of mast cell activation by Fc-epsilon receptor signaling pathway (1)
